Organism: Bos taurus
Source: Gene Ontology annotations
Aspect: biological process
Evidence codes: IBA biological aspect of ancestor; IEA electronic annotation; ISS sequence or structural similarity

Genes annotated directly (4):
- BCAR3 (BCAR3 adaptor protein, NSP family member): involved in, IEA; ISS; IBA
- BTC (betacellulin): involved in, IEA; IBA
- PLCG1 (phospholipase C gamma 1): involved in, IEA; ISS
- VIL1 (villin 1): involved in, ISS

Genes annotated directly: involved in, IBA (4):
- ABL1 (ABL proto-oncogene 1, non-receptor tyrosine kinase)
- PTK2B (protein tyrosine kinase 2 beta)
- SHC1 (SHC adaptor protein 1)
- SRC (SRC proto-oncogene, non-receptor tyrosine kinase)

Genes annotated directly: involved in, IEA (16):
PIGR, PDPK1, PLCE1, ADRA2B, DGKQ, MAPK3, GRB2, SOCS5, ADAM17, HDAC6, IQGAP1, AKT1, EPGN, ADRA2A, EFEMP1, PRICKLE1

Genes annotated directly: involved in, IBA; IEA (6):
AREG, SACK1A, EREG, HBEGF, GAREM1, EGFR

Further genes annotated to more specific terms (1):
- ERBB2 (erb-b2 receptor tyrosine kinase 2)

GO term: epidermal growth factor receptor signaling pathway
The series of molecular signals initiated by binding of a ligand to the tyrosine kinase receptor EGFR (ERBB1) on the surface of a cell. The pathway ends with regulation of a downstream cellular process, e.g. transcription.
Identifier: GO:0007173
Synonyms: EGF receptor signaling pathway; EGF receptor signalling pathway; EGFR signaling pathway; epidermal growth factor receptor signalling pathway; ERBB1 signaling pathway; receptor tyrosine-protein kinase erbB-1 signaling pathway
Parent terms: is a ERBB signaling pathway
Child terms with annotated genes: ERBB2-EGFR signaling pathway (6)
